Organism: Homo sapiens
Source: miEAA, miRTarBase mature

microRNAs (11):
- hsa-miR-377-5p
- hsa-miR-6499-3p
- hsa-miR-4740-3p
- hsa-miR-25-5p
- hsa-miR-6086
- hsa-miR-658
- hsa-miR-455-3p
- hsa-miR-6516-5p
- hsa-miR-1233-3p
- hsa-miR-1225-3p
- hsa-miR-335-5p

microRNA set: LILRA5
